Organism: Homo sapiens
Source: Enrichr library lncHUB lncRNA Co-Expression
Set type: genes whose expression correlates most with the named gene across public RNA-seq samples
Resource: https://amp.pharm.mssm.edu/lnchub/

Genes (100):
ABHD18, AGO3, ANKAR, ANKRD36, ANKRD36B, ANKRD36C, ANKRD61, ARID1B, ARL17A, ARL17B, ATAD2B, ATXN3, BAZ2B, BDP1, BIRC6, BTBD18, C11orf65, C6orf163, CARF, CCDC200, CD160, CENPC, CHD9, EBLN2, FAM186B,
GCNT7, GPR52, HELZ, HMBOX1, INO80D, KMT2A, KMT2C, LRRC37A, LRRC37A2, MDM4, MGA, MYSM1, N4BP2L2, NKTR, NPIPB5, NPIPB8, NPIPB9, NUTM2G, OCLM, OGT, PHC3, PHIP, PIKFYVE, POU5F2, PROX2,
RC3H1, RGL4, RPAP2, SHPRH, SMG1, SPATA31G1, SPDYE1, SPDYE16, SPDYE2, SPDYE21, SPDYE2B, SPDYE5, SPDYE6, SPDYE8, SPDYE9, SREK1, TAS2R13, TAS2R19, TAS2R20, TAS2R3, TAS2R30, TAS2R31, TAS2R4, TAS2R43, TAS2R46,
TAS2R50, TET2, TNRC6B, TSSK4, TYW5, UBN2, USP34, VPS13B, VPS13C, ZBTB37, ZMYM6, ZNF141, ZNF451, ZNF460, ZNF493, ZNF506, ZNF518A, ZNF546, ZNF573, ZNF66, ZNF717, ZNF782, ZNF808, ZNF81, ZNF852

Gene set: GMDS-DT
